# NDE1-related microhydranencephaly ORPHA:443162

Organism: Homo sapiens
Source: Enrichr library Orphanet Augmented 2021
Set type: genes associated with a disease
Resource: http://www.orphadata.org/

Genes (101):
AATF, ADA, ADGRE5, ANXA2R, APOBEC3C, APOBEC3D, APOBEC3F, ARHGAP45, ARHGEF1, ARPC1B, ARPC2, ASF1B, BAZ1A, CASP2, CASP8, CDC42SE1, CGAS, CNN2, CNTRL, CRLF3, CSK, CXorf38, DCLRE1C, DDX39A, DEF6,
DHX8, DTX2, DTX2P1, E2F2, ELF1, ELF4, FANCD2, FLT3LG, FRMD8, GMIP, GRK6, HAUS8, ICAM3, IKBKE, IL17RA, IL27RA, IQGAP1, ISG20L2, ISY1, LBR, LTB4R, MCM5, MCUB, MICB, MIS18BP1,
MLKL, MOB1A, MOB3A, MXD3, MYO9B, NDE1, NECAP2, NFKBID, NRM, NUP214, ORAI1, PHF19, PIK3CD, POLA2, PPCDC, PPP1R18, PRICKLE3, PRKD2, PRMT2IP, PROSER3, RAB8A, RAC2, RELT, RGS10, RGS19,
RHBDF2, RHOG, RPS6KA1, SH3BP1, SHKBP1, SIPA1, SP110, STK10, STK17B, STK4, TACC3, TGFB1, TLR6, TMEM131L, TMEM154, TNFRSF13C, UIMC1, VASP, WASF2, WDR76, XPO6, ZC3HAV1, ZNF101, ZNF217, ZNF394,
ZNF526
